# protein localization to Golgi membrane

Organism: Arabidopsis thaliana
Source: Gene Ontology annotations
Aspect: biological process
Evidence codes: IBA biological aspect of ancestor

A process in which a protein is transported to, or maintained in, a location within a Golgi membrane.

Genes annotated directly (1):
- ARFC1 (ADP-ribosylation factor C1): involved in, IBA

Identifier: GO:1903292
Synonyms: protein localisation in Golgi membrane; protein localisation to Golgi membrane; protein localization in Golgi membrane
Parent terms: is a protein localization to Golgi apparatus; is a protein localization to membrane
